increased rhombomere 4 size
Mus musculus, Mouse Genome Informatics, Mammalian Phenotype annotations of single-gene genotypes

increased size of the fourth transiently divided segment of the developing rhombencephalon; rhombomeres are lineage restricted, express different genes from one another, and adopt different developmental fates; rhombomeres are numbered in caudal to rostral order

Identifier: MP:0012798
Synonyms: enlarged rhombomere 4
Parent terms: is a abnormal rhombomere 4 morphology

Genes whose perturbation gives this phenotype (1):
- Cyp26a1 (cytochrome P450, family 26, subfamily a, polypeptide 1): Cyp26a1<tm1.1Ptk>/Cyp26a1<tm1.1Ptk> PMID:11157778
